Organism: Macaca mulatta
Source: Gene Ontology annotations
Aspect: biological process
Evidence codes: IBA biological aspect of ancestor; IEA electronic annotation

Genes annotated directly (2):
- DKC1 (dyskerin pseudouridine synthase 1): involved in, IBA
- PARN (poly(A)-specific ribonuclease): involved in, IEA

GO term: box H/ACA sno(s)RNA 3'-end processing
Any process involved in forming the mature 3' end of a box H/ACA RNA molecule.
Identifier: GO:0000495
Synonyms: box H/ACA RNA 3' end processing
Parent terms: is a sno(s)RNA 3'-end processing; is a box H/ACA sno(s)RNA processing
